Panel: Ectodermal Dysplasia
Species: Homo sapiens
Database: PanelApp Australia gene panels (green: diagnostic grade; amber: borderline; red: low evidence)
Description: This panel contains genes that cause heritable conditions in which there are abnormalities of two or more ectodermal structures such as the hair, teeth, nails, sweat glands, salivary glands, cranial-facial structure, digits and other parts of the body. This is a consensus panel used by RMH and VCGS. Please refer to the Hair Disorders panel for disorders primarily affecting hair.
Parent terms: is a Dermatological disorders

Genes on the panel (63):
- ANAPC1 (anaphase promoting complex subunit 1): green, (biallelic; Rothmund-Thomson syndrome, type 1 MIM#618625; MONDO:0016368) PMID:31303264
- ANTXR1 (ANTXR cell adhesion molecule 1): green, (biallelic; GAPO syndrome, MIM# 230740) PMID:23602711 PMID:25045128
- ARHGAP36 (Rho GTPase activating protein 36): amber, (x-linked; Bazex-Dupre-Christol syndrome, MIM# 301845) PMID:35986704 PMID:40015599
- AXIN2 (axin 2): amber, (monoallelic; Oligodontia-colorectal cancer syndrome, MIM# 608615) PMID:15042511 PMID:21626677
- BCS1L (BCS1 ubiquinol-cytochrome c reductase complex chaperone): green, (biallelic; Bjornstad syndrome MIM#262000) PMID:24172246 PMID:17314340
- CDH3 (cadherin 3): green, (biallelic; Ectodermal dysplasia, ectrodactyly, and macular dystrophy, MIM# 225280; Hypotrichosis, congenital, with juvenile macular dystrophy, MIM# 601553) PMID:11544476 PMID:15805154
- CHD1 (chromodomain helicase DNA binding protein 1): red, (monoallelic; Pilarowski-Bjornsson syndrome MIM#617682) PMID:28866611
- CILK1 (ciliogenesis associated kinase 1): amber, (biallelic; Cranioectodermal dysplasia 6, MIM# 621337)
- CST6 (cystatin E/M): green, (biallelic; Ectodermal dysplasia 15, hypohidrotic/hair type, 618535) PMID:30425301 PMID:36371786
- CTNND1 (catenin delta 1): green, (monoallelic; Blepharocheilodontic syndrome 2 MIM#617681) PMID:28301459
- CTSC (cathepsin C): green, (biallelic; Haim-Munk syndrome MIM#245010; Papillon-Lefevre syndrome MIM#245000) PMID:10581027
- DNA2 (DNA replication helicase/nuclease 2): amber, (monoallelic; Rothmund-Thomson syndrome, MONDO:0010002, DNA2 associated) PMID:37055165
- DSP (desmoplakin): green, (both monoallelic and biallelic; Cardiomyopathy, dilated, with wooly hair, keratoderma, and tooth agenesis, Arrhythmogenic right ventricular dysplasia, familial, Cardiomyopathy, dilated, with w)
- EDA (ectodysplasin A): green, (x-linked; Ectodermal dysplasia 1, hypohidrotic, X-linked, MIM# 305100; MONDO:0010585)
- EDAR (ectodysplasin A receptor): green, (both monoallelic and biallelic; Ectodermal dysplasia 10A, hypohidrotic/hair/nail type, autosomal dominant, MIM# 129490; Ectodermal dysplasia 10B, hypohidrotic/hair/tooth type, autosomal recess)
- EDARADD (EDAR associated via death domain): green, (both monoallelic and biallelic; Ectodermal dysplasia, anhidrotic, autosomal recessive, Ectodermal dysplasia, anhidrotic, autosomal dominant, Ectodermal dysplasia, hypohidrotic, autosomal domin)
- EGFR (epidermal growth factor receptor): green, (biallelic; Inflammatory skin and bowel disease, neonatal 2, MONDO:0014481)
- ENAM (enamelin): red, (both monoallelic and biallelic; Amelogenesis imperfecta, type IB, MIM#	104500; Amelogenesis imperfecta, type IC, MIM#	204650)
- ERCC2 (ERCC excision repair 2, TFIIH core complex helicase subunit): green, (biallelic; Trichothiodystrophy 1, photosensitive, MIM# 601675) PMID:9195225 PMID:9758621
- EVC (EvC ciliary complex subunit 1): green, (biallelic; Ellis-van Creveld syndrome, MIM# 225500) PMID:23220543
- EVC2 (EvC ciliary complex subunit 2): green, (both monoallelic and biallelic; Ellis-van Creveld syndrome, Weyers acrodental dysostosis)
- FOSL2 (FOS like 2, AP-1 transcription factor subunit): green, (monoallelic; Aplasia cutis-enamel dysplasia syndrome, MIM# 620789) PMID:36197437
- GJB2 (gap junction protein beta 2): green, (both monoallelic and biallelic; Deafness, Bart-Pumphrey syndrome, Keratoderma, palmoplantar, with deafness, Vohwinkel syndrome, Hystrix-like ichthyosis with deafness, Keratitis-icthyosis-deafn)
- GJB6 (gap junction protein beta 6): green, (both monoallelic and biallelic; Deafness, Deafness, autosomal dominant 3B, Ectodermal dysplasia, hidrotic (Clouston syndrome))
- GRHL2 (grainyhead like transcription factor 2): green, (biallelic; Ectodermal dysplasia/short stature syndrome MIM#616029) PMID:25152456 PMID:27612988
- HOXC13 (homeobox C13): green, (biallelic; Ectodermal dysplasia 9, hair/nail type MIM#614931) PMID:23063621 PMID:23315978
- HR (HR lysine demethylase and nuclear receptor corepressor): green, (biallelic; Alopecia universalis MIM#203655; Atrichia with papular lesions MIM#209500)
- IFT122 (intraflagellar transport 122): green, (biallelic; Sensenbrenner syndrome, Cranioectodermal dysplasia (Levin-Sensenbrenner) type 1, Cranioectodermal dysplasia (Levin-Sensenbrenner) type 2)
- IFT43 (intraflagellar transport 43): amber, (biallelic; Cranioectodermal dysplasia 3 MIM#614099) PMID:21378380 PMID:29896747
- IKBKG (inhibitor of nuclear factor kappa B kinase regulatory subunit gamma): green, (x-linked; Ectodermal dysplasia and immunodeficiency 1 MIM3300291; Ectodermal, dysplasia, anhidrotic, lymphedema and immunodeficiency MIM#300301) PMID:10839543 PMID:30422821
- JUP (junction plakoglobin): green, (biallelic; Arrhythmogenic right ventricular dysplasia 12, MIM# 611528; Naxos disease, MIM# 601214) PMID:2945574 PMID:21668431
- KDF1 (keratinocyte differentiation factor 1): green, (monoallelic; Ectodermal dysplasia 12, hypohidrotic/hair/tooth/nail type, MIM# 617337) PMID:30977908 PMID:27838789
- KREMEN1 (kringle containing transmembrane protein 1): green, (biallelic; Ectodermal dysplasia 13, hair/tooth type, 617392) PMID:29526031 PMID:29526031
- KRT14 (keratin 14): green, (monoallelic; Naegeli-Franceschetti-Jadassohn syndrome	MIM#161000; Dermatopathia pigmentosa reticularis MIM#125595) PMID:16960809 PMID:30968399
- KRT74 (keratin 74): red, (biallelic; ?Ectodermal dysplasia 7, hair/nail type, 614929) PMID:24714551
- KRT85 (keratin 85): green, (biallelic; Ectodermal dysplasia 4, hair/nail type, 602032)
- LEF1 (lymphoid enhancer binding factor 1): green, (both monoallelic and biallelic; Ectodermal dysplasia 17 with or without limb malformations, MIM# 621224) PMID:32022899 PMID:35583550
- LRP6 (LDL receptor related protein 6): green, (monoallelic; Tooth agenesis, selective, 7)
- LSS (lanosterol synthase): green, (biallelic; Alopecia-mental retardation syndrome 4 MIM#618840; Hypotrichosis 14 MIM#618275) PMID:30723320 PMID:32101538
- MAP3K20 (mitogen-activated protein kinase kinase kinase 20): green, (monoallelic; Syndromic disease, MONDO:0002254, MAP3K20-related) PMID:38451290
- MBTPS1 (membrane bound transcription factor peptidase, site 1): amber, (biallelic; CAOP syndrome, MIM#	621252) PMID:35362222
- MBTPS2 (membrane bound transcription factor peptidase, site 2): green, (x-linked; IFAP syndrome with or without BRESHECK syndrome	MIM#308205) PMID:19361614 PMID:22105905
- MIMS1 (mitochondrial inner membrane structural 1): green, (biallelic; Spondyloepimetaphyseal dysplasia with tracheal stenosis and ectodermal dysplasia, OMIM:621650) PMID:42410297
- MPLKIP (M-phase specific PLK1 interacting protein): green, (biallelic; Trichothiodystrophy 4, nonphotosensitive)
- MSX1 (msh homeobox 1): green, (monoallelic; Ectodermal dysplasia 3, Witkop type, 189500)
- NECTIN1 (nectin cell adhesion molecule 1): green, (biallelic; Cleft lip/palate-ectodermal dysplasia syndrome MIM#225060) PMID:25913853
- NECTIN4 (nectin cell adhesion molecule 4): green, (biallelic; Ectodermal dysplasia-syndactyly syndrome 1)
- NFKB2 (nuclear factor kappa B subunit 2): green, (monoallelic; Immunodeficiency, common variable, 10 MIM#615577) PMID:31417880 PMID:28778864
- NFKBIA (NFKB inhibitor alpha): green, (monoallelic; Ectodermal dysplasia and immunodeficiency 2 MIM#612132) PMID:28597146
- PAX9 (paired box 9): green, (monoallelic; Tooth agenesis, selective, 3)
- PKP1 (plakophilin 1): green, (biallelic; Ectodermal dysplasia/skin fragility syndrome MIM#604536) PMID:26288439 PMID:9326952
- PORCN (porcupine O-acyltransferase): green, (x-linked; Focal dermal hypoplasia, MIM# 305600)
- PRKD1 (protein kinase D1): green, (monoallelic; Congenital heart defects and ectodermal dysplasia, MIM# 617364) PMID:27479907 PMID:32817298
- RARG (retinoic acid receptor gamma): red, (monoallelic; Ectodermal dysplasia syndrome, MONDO:0019287, RARG-related) PMID:41830175
- RIPK4 (receptor interacting serine/threonine kinase 4): green, (biallelic; CHAND syndrome, OMIM:214350; Popliteal pterygium syndrome, Bartsocas-Papas type 1, OMIM:263650) PMID:26129644 PMID:28940926
- RMRP (RNA component of mitochondrial RNA processing endoribonuclease): green, (biallelic; Cartilage hair hypoplasia (CHH) MIM#250250; Anauxetic dysplasia 1, MIM# 607095) PMID:16244706 PMID:21396580
- RSPO4 (R-spondin 4): green, (biallelic; Anonychia congenita MIM# 206800) PMID:17041604 PMID:17914448
- ST14 (ST14 transmembrane serine protease matriptase): green, (biallelic; Ichthyosis, congenital, autosomal recessive 11 MIM#602400) PMID:18843291 PMID:29611532
- TP63 (tumor protein p63): green, (monoallelic; TP63-related ectodermal dysplasia spectrum with limb and orofacial malformations, MONDO:1040001)
- TSPEAR (thrombospondin type laminin G domain and EAR repeats): green, (biallelic; Ectodermal dysplasia 14, hair/tooth type with or without hypohidrosis, 618180) PMID:27736875 PMID:30046887
- TUFT1 (tuftelin 1): green, (biallelic; Woolly hair-skin fragility syndrome, MIM# 620415) PMID:37716648 PMID:36689526
- WDR35 (WD repeat domain 35): green, (biallelic; Cranioectodermal dysplasia (Levin-Sensenbrenner) type 1, Cranioectodermal dysplasia (Levin-Sensenbrenner) type 2, Short rib-polydactyly syndrome type 5)
- WNT10A (Wnt family member 10A): green, (both monoallelic and biallelic; Odontoonychodermal dysplasia, Tooth agenesis, selective, Schopf-Schulz-Passarge syndrome)
